# sensory organ boundary specification

Organism: Mus musculus
Source: Gene Ontology annotations
Aspect: biological process
Evidence codes: IMP mutant phenotype

The process in which boundaries between a sensory organ and the surrounding tissue are established and maintained.

Genes annotated directly (1):
- Ntf5 (neurotrophin 5): acts upstream of or within, IMP PMID:10479455

Identifier: GO:0008052
Synonyms: sense organ boundary specification
Parent terms: is a formation of animal organ boundary; part of sensory organ development
